GO term: isotype switching to IgG isotypes
Species: Mus musculus
Database: Gene Ontology annotations
Description: The switching of activated B cells from IgM biosynthesis to biosynthesis of an IgG isotype, accomplished through a recombination process involving an intrachromosomal deletion between switch regions that reside 5' of the IgM and one of the IgG constant region gene segments in the immunoglobulin heavy chain locus.
Identifier: GO:0048291
Synonyms: class switching to IgG isotypes; isotype switch recombination to IgG isotypes
Parent terms: is a isotype switching
Aspect: biological process
Evidence codes: IEA electronic annotation; ISO sequence orthology

Genes annotated directly (1):
- Hspd1 (heat shock protein 1 (chaperonin)): involved in, IEA; ISO
